kidney degeneration
Mus musculus, Mouse Genome Informatics, Mammalian Phenotype annotations of single-gene genotypes

a retrogressive impairment of function or destruction of either or both of the two excretory organs that filter wastes (especially urea) from the blood and excrete them and water in urine

Identifier: MP:0009641
Synonyms: renal degeneration
Parent terms: is a abnormal kidney morphology

Genes whose perturbation gives this phenotype (17):
- Pikfyve (phosphoinositide kinase, FYVE type zinc finger containing): Pikfyve<Gt(AT0926)Wtsi>/Pikfyve<Gt(AT0926)Wtsi> PMID:23047693
- Tns1 (tensin 1): Tns1<tm1Efu>/Tns1<tm1Efu> PMID:9087448
- Mpv17 (MpV17 mitochondrial inner membrane protein): Mpv17/Mpv17 PMID:18818194
- Vamp8 (vesicle-associated membrane protein 8): Vamp8<tm1.1Hong>/Vamp8<tm1.1Hong> PMID:19841070
- Kif26b (kinesin family member 26B): Kif26b<tm1.1Ryn>/Kif26b<tm1.1Ryn> PMID:20439720
- Upk1a (uroplakin 1A): Upk1a<em2Mgef>/Upk1a<em2Mgef> PMID:36042152
- Slc47a1 (solute carrier family 47, member 1): Slc47a1<Gt(IST12634F2)Tigm>/Slc47a1<Gt(IST12634F2)Tigm> PMID:21991918
- Cd151 (CD151 antigen): Cd151<tm1Nki>/Cd151<tm1Nki> PMID:17015618
- Fah (fumarylacetoacetate hydrolase): Fah<tm1Mgo>/Fah<tm1Mgo> PMID:7545495
- Sdc4 (syndecan 4): Sdc4<tm1Tmu>/Sdc4<tm1Tmu> PMID:11304570
- Mtss1 (MTSS I-BAR domain containing 1): Mtss1<tm1Pla>/Mtss1<tm1Pla> PMID:21406566
- Mxi1 (MAX interactor 1, dimerization protein): Mxi1<tm1Rdp>/Mxi1<tm1Rdp> PMID:9624006
- Bcl2 (B cell leukemia/lymphoma 2): Bcl2<tm1Dlo>/Bcl2<tm1Dlo> PMID:9794553
- Nos3 (nitric oxide synthase 3, endothelial cell): Nos3<tm1Unc>/Nos3<tm1Unc> PMID:17200185
- Ptgs2 (prostaglandin-endoperoxide synthase 2): Ptgs2<tm1Jed>/Ptgs2<tm1Jed> PMID:11115063; Ptgs2<tm1Unc>/Ptgs2<tm1Unc> PMID:11115063
- Hsd17b2 (hydroxysteroid (17-beta) dehydrogenase 2): Hsd17b2<tm1Mpo>/Hsd17b2<tm1Mpo> PMID:18048640
- Glis2 (GLIS family zinc finger 2): Glis2<tm1Amj>/Glis2<tm1Amj> PMID:18227149
